# motor neuron disease

Organism: Xenopus tropicalis
Source: Alliance of Genome Resources disease annotations
Evidence codes: IEA electronic annotation

A neurodegenerative disease that is located in the motor neurons.

Associated genes (19):
- dctn1 (dynactin subunit 1): implicated via orthology, IEA based on DCTN1-p150 (Dme)
- kif5b (kinesin family member 5B): implicated via orthology, IEA based on Khc (Dme)
- als2 (ALS2, alsin Rho guanine nucleotide exchange factor): implicated via orthology, IEA based on ALS2 (Hsa)
- bscl2 (Berardinelli-Seip congenital lipodystrophy 2 (seipin)): implicated via orthology, IEA based on BSCL2 (Hsa)
- vps54 (VPS54 GARP complex subunit): implicated via orthology, IEA based on scat (Dme)
- mt3 (metallothionein-like): implicated via orthology, IEA based on Mt3 (Rno)
- sod1 (superoxide dismutase 1): implicated via orthology, IEA based on SOD1 (Hsa)
- vwa1 (von Willebrand factor A domain containing 1): implicated via orthology, IEA based on vwa1 (Dre)
- htra2 (htra serine peptidase 2): implicated via orthology, IEA based on HTRA2 (Hsa)
- nos1 (nitric oxide synthase 1): marker via orthology, IEA based on NOS1 (Hsa)
- tardbp (TAR DNA binding protein): implicated via orthology, IEA based on TARDBP (Hsa)
- vapa (VAMP associated protein A): implicated via orthology, IEA based on Vap33 (Dme)
- aif1l (allograft inflammatory factor 1-like): marker via orthology, IEA based on Aif1 (Rno)
- rhot1 (ras homolog family member T1): implicated via orthology, IEA based on Rhot1 (Mmu)
- vapb (VAMP (vesicle-associated membrane protein)-associated protein B and C): implicated via orthology, IEA based on Vap33 (Dme)
- gstt1 (glutathione S-transferase theta 1): implicated via orthology, IEA based on GSTT1 (Hsa)
- kif5a (kinesin family member 5A): implicated via orthology, IEA based on Khc (Dme)
- kif5c (kinesin family member 5C): implicated via orthology, IEA based on Khc (Dme)
- chchd10 (coiled-coil-helix-coiled-coil-helix domain containing 10): implicated via orthology, IEA based on chchd10 (Dre)

Further genes annotated to more specific terms (216):
adarb1, als2cl, ankrd1, anxa11, anxa4, anxa7, aox1, aox2, aox3, apoe, app, aqp4, ar, asah1, atp13a2, atp13a3, atp13a4, atp13a5, atp13a5l, atp13al, atp7a, atp7b, atxn2, atxn2l, bag3,
bcl2l1, bicd1, bicd2, bicd2l, bptf, c1h9orf72, c3, c5ar1, ccno, ccr2, ccs, chchd2, chmp2a, chmp2b, coq7, cryaa, cryab, ddx20, des, dll1, dll3, dll4, dnajb2, dpp6, dync2h1,
eif2ak2, emilin1, epg5, epo, erbb4, ewsr1, fbxo38, fig4, fus, gars1, gdnf, gemin2, golt1b, got1, grn, gsk3a, gsk3b, gsto1, gsto2, hdac4, hexb, hmgb1, hnrnpa1, hnrnpa2b1, hnrnpab,
hnrnpd, hsp30d, hsp30e, hspb1, hspb2, hspb3, hspb8, igf1r, igf2r, ighmbp2, itih4, itpr2, jag1, jag2, kcnj10, kdr, keap1, kif1b, kif20a, LOC100144954, LOC100487834, LOC100488960, LOC100489058, LOC100491968, LOC100492134,
LOC100492966, LOC100494817, LOC100494846, LOC100496615, LOC100497157, LOC100497762, LOC100497914, LOC100498331, LOC101734099, LOC105946888, LOC105946889, LOC108644502, LOC108646250, LOC116406486, LOC116411534, lrp12, lrrk2, map4, mapt, matr3, mmp1, mmp2, mmp9.2, msi1, msi2,
mstn, mstn.2, mthfr, mtrex, nars1, nefh, nefl, nefm, nek1, nek8, nek9, nfe2l2, nr1d1, nr1d2, nrg1, optn, pcdha5, pcdha6, pcdha8, pfn1, pfn4, pkr2, pkr3, plekhg5, pon2,
ppargc1a, prph, psmb1, psmc4, psmc5, ptgds, ptgs2, ptprz1, rapgef2, rara, rcc1, reep1, rtn2, sarm1, serpinf1, setx, sigmar1, slc11a2, slc1a2, slc52a1, slc52a3, slc5a7, smn1, sncg, sod2,
sord, spg11, sptan1, sptlc1, sqstm1, ss18l1, stmn2, syt13, taf15, tbk1, tfam, tia1, tial1, trpm7, trpv4, trpv4l, trpv4l.2, trpv4l.3, tuba1al, tuba1b, tuba1c, tuba1cl, tuba1cl.3, tuba1l, tuba4a,
tuba5, tuba8, tubal3, txnrd1, ubqln1, ubqln4, unc13a, vcp, vdr, vegfa, vegfb, wars1, XB5802829, XB5953084, yars1, znf106

Identifier: DOID:231
Synonyms: familial motor neuron disease; Lower Motor Neuron Disease; motor neuron diseases; Motor System Disease; Motor System Diseases; secondary motor neuron disease
Parent terms: is a neurodegenerative disease; is a neuromuscular disease
Child terms with annotated genes: infection-induced acute-onset axonal neuropathy (1); multisystem proteinopathy (1); spinal muscular atrophy (60); progressive bulbar palsy (3); MOTOR NEURON ATROPHY (175)
